# STAT5 Activation

Organism: Homo sapiens
Source: Harmonizome dataset Reactome Pathways 2024
Set type: pathway
Association: protein-pathway associations from curated pathways
Measurement: association by literature curation

Genes (7):
FLT3 STAT5A GAB2 STAT5B PTPN11 GRB2 FLT3LG

Link: https://reactome.org/PathwayBrowser/#/R-HSA-9645135
